Organism: Homo sapiens
Source: miEAA, miRWalk GO mature

microRNAs (13):
- hsa-let-7e-5p
- hsa-miR-1-3p
- hsa-miR-10a-5p
- hsa-miR-124-3p
- hsa-miR-16-5p
- hsa-miR-192-5p
- hsa-miR-193b-3p
- hsa-miR-21-5p
- hsa-miR-215-5p
- hsa-miR-221-3p
- hsa-miR-26b-5p
- hsa-miR-324-5p
- hsa-miR-335-5p

microRNA set: GO0008272 sulfate transport
